# GOBP_POSITIVE_REGULATION_OF_UBIQUITIN_PROTEIN_LIGASE_ACTIVITY

Organism: Mus musculus
Source: MSigDB 2026.2.Mm, GO biological process

positive regulation of ubiquitin protein ligase activity

Members (5):
- Fzr1 (fizzy and cell division cycle 20 related 1)
- Mastl (microtubule associated serine/threonine kinase-like)
- Ube2s (ubiquitin-conjugating enzyme E2S)
- Cdc14b (CDC14 cell division cycle 14B)
- Cdc20 (cell division cycle 20)

Exact source: GO:1904668
